# factor VII deficiency

Organism: Xenopus laevis
Source: Alliance of Genome Resources disease annotations
Evidence codes: IEA electronic annotation

A blood coagulation disease that is characterized by easy bleeding, has symptom epistaxis, bleeding of the gums, menorrhagia, and occasionally hemarthrosis, and has material basis in autosomal recessive inheritance of mutation in the F7 gene, which encodes coagulation factor VII, an important factor in the clotting cascade.

Associated genes (1):
- f7.S (coagulation factor 7 (serum prothrombin conversion accelerator) S homeolog): implicated via orthology, IEA based on F7 (Hsa)

Identifier: DOID:2215
Synonyms: F7 deficiency; factor VII deficiencies; hypoproconvertinemia; stable deficiency
Parent terms: is a autosomal recessive disease; is a hemorrhagic disease; is a Inherited Blood Coagulation Disease; is a Coagulation Protein Disorders
